# decreased enteroendocrine cell number

Organism: Mus musculus
Source: Mouse Genome Informatics, Mammalian Phenotype annotations of single-gene genotypes

reduction in the number of the various hormone- or neurotransmitter-secreting epithelial cells present throughout the mucosa of the digestive tract

Genes whose perturbation gives this phenotype (1):
- Pcsk1 (proprotein convertase subtilisin/kexin type 1): Pcsk1<em2Irli>/Pcsk1<em2Irli> PMID:35245347

Identifier: MP:0011984
Parent terms: is a abnormal enteroendocrine cell morphology
